# Fatty Acids Block TLR Signaling in Enteroendocrine Cell

Organism: Homo sapiens
Source: Enrichr library Elsevier Pathway Collection
Set type: genes taking part in a curated pathway
Resource: http://www.transgene.ru/disease-pathways/

Genes (11):
- MAPK8 (mitogen-activated protein kinase 8)
- GPR119 (G protein-coupled receptor 119)
- ARRB2 (arrestin beta 2)
- TAB1 (TGF-beta activated kinase 1 (MAP3K7) binding protein 1)
- MYD88 (MYD88 innate immune signal transduction adaptor)
- MAP3K7 (mitogen-activated protein kinase kinase kinase 7)
- IRAK1 (interleukin 1 receptor associated kinase 1)
- IRAK4 (interleukin 1 receptor associated kinase 4)
- FFAR1 (free fatty acid receptor 1)
- TRAF6 (TNF receptor associated factor 6)
- FFAR4 (free fatty acid receptor 4)
